# primary miRNA processing (GO:0031053)

Organism: Danio rerio
Source: FishEnrichr library GO Biological Process GeneRIF Predicted zscore
Set type: genes predicted for the term from their co-expression with genes already linked to it

Genes (71):
- pitpnaa (phosphatidylinositol transfer protein, alpha a)
- fzd2 (frizzled class receptor 2)
- lmo7b (LIM domain 7b)
- ak2 (adenylate kinase 2)
- nucleolin (nucleolin multifunctional protein)
- mid1ip1l (MID1 interacting protein 1, like)
- ippk (inositol-pentakisphosphate 2-kinase)
- fam53b (family with sequence similarity 53 member B)
- ifi30a (IFI30 lysosomal thiol reductase a)
- akt2 (AKT serine/threonine kinase 2)
- rab11a (RAB11a, member RAS oncogene family)
- prpf8 (pre-mRNA processing factor 8)
- esco2 (establishment of sister chromatid cohesion N-acetyltransferase 2)
- rad21a (RAD21 cohesin complex component a)
- eif3ha (eukaryotic translation initiation factor 3, subunit H, a)
- pak4 (p21 protein (Cdc42/Rac)-activated kinase 4)
- wls (Wnt ligand secretion mediator)
- myh9a (myosin, heavy chain 9a, non-muscle)
- gspt1l (G1 to S phase transition 1, like)
- top2a (DNA topoisomerase II alpha)
- bace2 (beta-secretase 2)
- heatr1 (HEAT repeat containing 1)
- tpm3 (tropomyosin 3)
- cad (carbamoyl-phosphate synthetase 2, aspartate transcarbamylase, and dihydroorotase)
- tnpo2a (transportin 2a)
- anln (anillin, actin binding protein)
- pard6gb (par-6 family cell polarity regulator gamma b)
- ajuba (ajuba LIM protein)
- hmmr (hyaluronan mediated motility receptor)
- naca (nascent polypeptide associated complex subunit alpha)
- rarab (retinoic acid receptor, alpha b)
- kif11 (kinesin family member 11)
- cdh1 (cadherin 1, type 1, E-cadherin (epithelial))
- sass6 (SAS-6 centriolar assembly protein)
- flna (filamin A, alpha (actin binding protein 280))
- plk1 (polo-like kinase 1 (Drosophila))
- dtl (denticleless E3 ubiquitin protein ligase adapter)
- fgfr1a (fibroblast growth factor receptor 1a)
- ptpn6 (protein tyrosine phosphatase non-receptor type 6)
- ncapd2 (non-SMC condensin I complex, subunit D2)
- utp4 (UTP4 small subunit processome component)
- llgl1 (LLGL scribble cell polarity complex component 1)
- nme2b.1 (NME/NM23 nucleoside diphosphate kinase 2b, tandem duplicate 1)
- cers2b (ceramide synthase 2b)
- pik3c2b (phosphatidylinositol-4-phosphate 3-kinase, catalytic subunit type 2 beta)
- ahctf1 (AT-hook containing transcription factor 1)
- gna13b (G protein subunit alpha 13b)
- ybx1 (Y box binding protein 1)
- lnx2b (ligand of numb-protein X 2b)
- ctsba (cathepsin Ba)
- iars1 (isoleucyl-tRNA synthetase 1)
- tars1 (threonyl-tRNA synthetase 1)
- panx1a (pannexin 1a)
- ncaph (non-SMC condensin I complex, subunit H)
- cdk2 (cyclin dependent kinase 2)
- prim1 (DNA primase subunit 1)
- tp53bp2a (tumor protein p53 binding protein, 2a)
- bmb (brambleberry)
- metap2b (methionyl aminopeptidase 2b)
- pes1 (pescadillo ribosomal biogenesis factor 1)
- ctnna1 (catenin alpha 1)
- mthfd1b (methylenetetrahydrofolate dehydrogenase (NADP+ dependent) 1b)
- prmt6 (protein arginine methyltransferase 6)
- ctsk (cathepsin K)
- rpl3 (ribosomal protein L3)
- hells (helicase, lymphoid specific)
- cnp (2',3'-cyclic nucleotide 3' phosphodiesterase)
- micall2a (mical-like 2a)
- arf1 (ARF GTPase 1)
- epcam (epithelial cell adhesion molecule)
- rpl22l1 (ribosomal protein L22-like 1)
